# GO0010596 negative regulation of endothelial cell migration

Organism: Homo sapiens
Source: miEAA, miRWalk GO mature

microRNAs (20):
- hsa-miR-98-5p
- hsa-miR-30a-3p
- hsa-miR-92a-3p
- hsa-miR-335-5p
- hsa-let-7d-5p
- hsa-miR-101-3p
- hsa-miR-877-5p
- hsa-miR-17-5p
- hsa-let-7a-5p
- hsa-miR-30a-5p
- hsa-miR-132-3p
- hsa-miR-330-3p
- hsa-miR-302a-3p
- hsa-miR-1-3p
- hsa-miR-18a-5p
- hsa-miR-19a-3p
- hsa-miR-155-5p
- hsa-let-7b-5p
- hsa-miR-20a-5p
- hsa-miR-935
